Organism: Homo sapiens
Source: Gene Ontology annotations
Aspect: biological process
Evidence codes: IEA electronic annotation; IMP mutant phenotype; ISS sequence or structural similarity

Genes annotated directly (2):
- FOXE3 (forkhead box E3): involved in, IMP PMID:22527307; IEA; ISS PMID:16199865
- SOX11 (SRY-box transcription factor 11): involved in, ISS; IEA

GO term: positive regulation of lens epithelial cell proliferation
Any process that activates or increases the frequency, rate or extent of lens epithelial cell proliferation.
Identifier: GO:2001111
Parent terms: is a positive regulation of epithelial cell proliferation; is a regulation of lens epithelial cell proliferation
Regulates: positively regulates lens epithelial cell proliferation
